PKN2
Homo sapiens, Harmonizome dataset Kinase Library Serine Threonine Kinome Atlas

protein kinase N2.  (NCBI Entrez Gene Database, 5586)

Set type: kinase
Association: substrate-kinase associations from high-thorughput phosphoproteomics data
Measurement: protein phosphorylation by PSPA

Genes (100):
CREB1 PLXNB1 HEXIM1 CACNA1C MYBPC3 TP53RK SON TRIM17 BTK PPARGC1A PRICKLE3 MARCKSL1 H2BC3 TRPV1 LARP4B RASSF1 IL2RA ZFYVE26 DDX20 UBE2O LEMD2 GANAB ATF1 IRS1 TOR4A
SACK1H RASAL3 WIPF2 MYO18A CDC42BPA FRMD4B GATA2 RPL28 PDE4A PDE4B PDE4C PIK3AP1 PLEKHA5 S1PR1 EGFR SOX9 PLEKHG3 SRSF2 NEO1 P2RY2 ERBB2 ARHGAP9 MAPKAP1 TACSTD2 PDE4D
PTPN12 DSP FAM219A CHERP AEBP2 PLEKHN1 PHF2 PEBP1 ANKRD33B MIDEAS PRM2 ZCCHC17 CDCA2 ABCB1 KDM1A FHOD1 ILF3 NSD2 CYTH2 CEP128 BLTP2 AGAP3 DOCK8 FGF1 DUOX1
MAP3K11 KCNJ16 LIMK2 KCNH2 UBR5 CDC25A RALA NUMB NOLC1 FXYD1 GRM7 RHBDF1 NOP56 DDX39A NOP2 ATOSB SRRM2 LLGL1 MARCKS MORC3 REV3L KPNA3 INCENP IFI16 TWIST1
